Gene set: 1-(methylimino-N-oxy)-6-(2-morpholinoethoxy)-3-phenyl-1H-indene-2-carboxylic acid ethyl ester
Species: Homo sapiens
Database: Harmonizome dataset CTD Gene-Chemical Interactions
Link: http://ctdbase.org/detail.go?type=chem&acc=C513115
Set type: chemical
Association: gene-chemical associations by manual literature curation
Measurement: association by literature curation

Genes (9):
- BAX (BCL2 associated X, apoptosis regulator)
- BCL2 (BCL2 apoptosis regulator)
- CASP3 (caspase 3)
- KDR (kinase insert domain receptor)
- MAPK1 (mitogen-activated protein kinase 1)
- MAPK3 (mitogen-activated protein kinase 3)
- PIK3R1 (phosphoinositide-3-kinase regulatory subunit 1)
- PTEN (phosphatase and tensin homolog)
- VEGFA (vascular endothelial growth factor A)
